Gene list: DU-145 (part 1 of 2)
Species: Homo sapiens
Database: Harmonizome dataset COSMIC Cell Line Gene Mutation Profiles
Description: A immortal human prostate gland-derived cell line cell that has the characteristics: Human cell line derived from brain metastasis of prostate carcinoma. TKG0604(Deposited from Tohoku Univ.). (Cell Line Ontology, CLO_0051536)
Set type: cell line
Association: gene-cell line associations by mutation of gene in cell line
Measurement: gene mutation by data aggregation

Genes (3153):
ZSCAN25, CERS6, ARAP3, CEP120, FLI1, MOS, SLC38A12, TSKS, TENT4A, FAM81B, RALY, MRPL1, GABRB3, KDM6B, FCRL1, CPXM1, EPHA5, ANKHD1, LIN7A, COL7A1, ZNF350, SENP7, OR10J1, AFAP1L2, PEAR1,
PBX2, OR2L1P, SLC5A10, CACUL1, PCSK5, SPINK9, CNPY2, ZNF229, BPTF, MIER2, BRIX1, RAPH1, HERC1, SKP2, DDX21, SLC37A3, BCAS1, PEX1, NLGN4X, GNAO1, ST14, HAPLN3, CHST5, KCNQ5, IGSF5,
OR10W1, PRELP, TNKS, TMPRSS12, ABCC12, BOLL, ITGA10, C5, SRSF5, ALPK3, STX1B, PLXNB3, FOXK1, PCDHAC1, LPO, TMEM150B, HNF4A, H4C7, HTR1A, ARGFX, SCUBE3, CEP350, PFAS, PLPP7, PDE4DIP,
ANKRD30A, GPATCH4, SLTM, NHLRC2, SCN3A, PNISR, TJP1, AQP8, FAM161A, ZBTB20, CIMAP1D, OR10AG1, DLC1, IREB2, TNC, COX10, TRAPPC8, OR5I1, LOXL2, TECR, TMT1A, DCLK3, CAMSAP1, KATNIP, PODXL,
FGD6, VARS1, PTPRS, PEX2, BIRC8, PKD1, CTBP1, KMT2D, CBX2, GABRQ, DOK1, ZNF862, PSEN1, CCDC97, SSRP1, ABCC4, APOA5, SAMHD1, PMP2, FGL2, RYR1, CCN3, LRRC71, MUC17, CD226,
BCL9, MAN2C1, FBXO40, ETV5, SLC38A1, SIRPD, MEGF8, EHBP1L1, SNX31, BMP5, NACA, KDM5C, HLTF, CALB2, KLK5, ZNF729, ZNF516, SLC12A9, ZNF292, CAPS2, ZNF649, ZNF479, PRB2, ZNF70, KPNA3,
PALM, SLITRK5, VWA5A, NLRP7, ADAMTS17, DLGAP2, MPDZ, G2E3, TDRD10, USP32, MUC5AC, SBF2, FCRL4, VAX1, FRMPD4, PUM1, DHRS7C, NUP42, PTK2B, HYDIN, GLI3, JPH4, TRIM49B, WNT9B, MROH2A,
FOXP4, ZC3HAV1, SEC31A, RAI2, KCNB2, OR8U1, ZNF808, TRIO, KIAA0319, GABRG3, PHC3, CCT4, SCN1A, WIF1, FHOD3, PARN, COMMD4, SLX4, ARHGEF26, TGM2, ACTN1, CNBD1, TRPA1, PAX3, PAK6,
OR52E8, PRPSAP1, HECW1, NWD1, NCOR1, IGHV1OR15-9, EBF4, NEXMIF, RFX8, ABCG5, ANKRD12, ACSM2B, ITGA2, EPHB4, TCHHL1, PTPRT, LRRC32, TRIM7, SLC12A8, PCDHGB3, KIAA1586, NPAT, TRIM42, RASGEF1B, PHF1,
RIOK1, FKBP6, PC, TTC12, OLFML3, DLGAP4, CRHBP, INSC, GUCY1B1, PDE6B, PTPA, MSH2, EYS, ANGPT4, RHBDF1, SLC7A3, GPR25, FAT3, GPR149, SLC39A11, THUMPD1, SV2A, TMEM232, INTS14, STK36,
HERC6, PEMT, DLK1, IGFLR1, WDFY3, SIPA1L1, NOTCH2, JAG2, KCNT1, NAV3, ASXL3, CDH26, RAB11FIP4, PLA2G4E, DYSF, CFHR4, DCAF6, DENND4B, RDH5, ALPK1, KCNJ12, UGGT1, SHC4, PRPS1, SPRY4,
SLK, GABRA4, PAPSS2, NUP54, SEH1L, ABCF1, ABL2, ACE, SZT2, ZFR, LHPP, B3GALT5, AP4E1, GALNT5, IFI16, OR5M8, IL4I1, GZF1, GABRA2, RSPO3, COL4A4, LINC00336, AKR1C4, VGLL3, PREX2,
USP1, GRM8, DUOX1, HS6ST2, PPTC7, ADCYAP1R1, SMG9, OR4Q3, ZNF512, UBE2D2, CNOT12, COL16A1, PCDHB6, RP1, ANKLE2, FBXO4, ERCC6L2, GABBR2, SLC30A3, ADAMTS12, IMMT, CD163, MAPKBP1, MCF2L2, STK31,
AKAP1, LZTS2, SRP54, COL13A1, CPB1, MCM9, FERMT3, LYG2, MIOS, NPY5R, SEL1L2, LPAR4, MAPT, ASPM, ZDHHC7, BCL2L11, KLHL26, SENP1, PRSS1, ADAR, PLA2G6, SH3RF3, FRG1BP, DTWD2, ACVRL1,
TAOK2, CCDC169, ABHD2, PALS2, PCK1, LRRCC1, SPTY2D1, SNTG1, MYLK2, RNF2, PPAT, CPT2, GPR4, TOGARAM1, MYADM, ZNF423, OR6C76, IGF2R, KPTN, FREM1, KRTAP10-2, IRF2BPL, TBATA, LZTR1, MASP1,
TMOD4, LPIN3, INPPL1, SUCLA2, FSTL4, TRPM6, PITX2, OR4C11, DHX33, PSIP1, PDE6A, ZYG11A, GPR61, CNIH2, OSBPL7, CAMTA2, RUNX2, LPA, MAP1A, HECTD1, AKAP12, DNAJC2, RFX7, ALG2, SNRNP200,
RINT1, KANSL3, YIPF5, ZNF202, PSAPL1, COL9A1, DMAC2, SLC32A1, ZMIZ2, C2CD2L, SACK1D, SLITRK2, P2RY2, PCGF5, LMBR1L, MUC4, DSP, DGKA, CERKL, C1QC, MYO5B, SOX30, TMEM201, PASK, IQCH,
ARHGAP44, VIT, AKAP13, AHCTF1, CRISPLD1, TMEM119, GMNN, PCDHGA6, KIRREL1, GDNF, ARSF, MATN4, ADCY8, RBL1, DTNA, PLD1, LIX1, IQGAP3, GOLGA7, PCDH18, TMEM182, SCUBE1, MPPED2, DSCAM, KCNH4,
FILIP1L, NR5A1, DPH6, PPP2R5E, TUBA3D, TPPP, BRCA1, SUV39H2, CACNA2D1, COL4A5, OR6C3, DSC3, NEDD4, CLK4, FAM180A, ADGRL4, KCNK2, MDGA2, TPH1, VWA3B, WDR97, FASTKD4, PCDHGB4, INSYN2B, CPNE3,
RNF213, NTRK2, F10, CDCP2, PCDHGA1, TBC1D30, FCGR2B, URB1, SMARCA2, AK7, TNPO1, SPATA31A6, GPR155, RB1CC1, CATSPER4, ZNF618, PLEKHH2, IL15RA, TRIP12, OGDHL, FBXO9, FEV, BCAN, MAP3K13, FSIP2,
PAPOLB, BTBD8, MORF4L1, EPB41L5, RAB32, CDH22, KCNA3, CD207, GNPTAB, RAD50, PIGN, SLC10A2, FOXN1, HAL, PRSS12, KIAA0513, UNC5B, SNRPG, RRBP1, OTOGL, DYNC2H1, ANKFN1, CHODL, PHRF1, ZNF365,
FYB1, MAPK3, WDR26, GRIN3A, ACSBG1, CR1, CENPL, METTL21C, PDCD6IP, SORCS1, LPL, GSTM1, MRGPRE, SFSWAP, COL20A1, AFF2, SLC26A4, TERF2IP, PEX5L, H1-2, TMEM202, ZPLD1, FTMT, LATS2, NSRP1,
CCR4, ATG9B, SLC35B4, HABP2, VPS13C, SRRM4, METTL3, BID, MYH14, RAB5C, SEMA6A, TRIM62, CEBPE, UBE3B, ERG, IDNK, OPRK1, PAOX, NUP205, ANKS4B, MAGEE2, H1-5, HPS6, MS4A4E, LRP1,
HIVEP1, USH2A, FAM193A, FOXG1, CCDC87, ADGRA3, SLITRK1, MUC12, CAMSAP2, UGT1A10, LARP1, CD8B, AGBL2, TXK, CSGALNACT1, FAM120B, ZNF648, ASTN1, SORBS1, TRA2A, MAPDA, OR10A3, AGO4, MEX3A, NTN1,
ADRA1D, EPHB2, NTF3, MRPL20, ALDH1L1, KRT15, ANKRD18A, NAV2, PPFIA2, PCDHGB1, NRIP1, RNGTT, STRA6, TNFRSF8, PSG3, ACTN2, PCDH15, PXDN, GEMIN5, HLA-G, DCAF8L1, FCGBP, SNX15, AGER, ZNF607,
ZFHX4, HTR1F, GPM6A, CPNE5, WASH3P, SRSF9, GLIS1, FHL1, PADI3, ZNF230, DLG5, RHPN1, UBE2D3, OR10R2, OR6A2, METTL27, PPP2R2A, LIG1, UPF1, TNXB, RNF183, PCDH19, GREB1, OR1Q1, OR52B6,
NELL1, OR6P1, ZC3H18, NUMB, FOXR1, KNCN, PLEKHG4B, FBXL7, CSPG4, PSD2, KIF13A, ATP2C1, NUTM2D, IQGAP1, FJX1, DSCAML1, CPNE6, CP, OR4M2, PCDHGA4, USP35, BRCA2, HMBOX1, TMEM9, GLYAT,
PHKA2, ZNF385A, SNX6, DMBT1, CAND2, PER3, MATR3, FAM47C, ZNF407, MORC1, SLC26A9, APLF, ZNF451, ZNF585A, CNTNAP5, SACK1G, TUBGCP2, KLRC3, DCPS, CAMK1D, CFH, CLSTN2, DZANK1, SEC16A, EPB41L4A,
ATG14, ARHGAP21, CMTR1, MED12L, CCDC148, RPGRIP1L, KRT40, STAT5B, SULT1C3, SPTB, TRIM49, GLDC, PCDHGA8, EXO1, TMEM106A, DIAPH3, ABCC11, EPSTI1, TDRD9, FANCI, JAKMIP2, IRS1, MARK2, COL6A3, IGF1R,
GPX6, DMXL2, MED31, ISM2, KDSR, UBE3C, SLC12A1, OR1N2, TTC3, ZSCAN20, RHOD, UBE2U, TRRAP, OR5AP2, WDR81, DENND1A, CIP2A, ABCB1, LARP7, MBTD1, DNAJB5, APOB, VPS37A, PTPRC, CHRM2,
H3C3, TMEM151A, MGAT4A, NCAM1, RFTN1, UTRN, CDK7, EHD4, EPB41L3, WDR3, ORC5, ALKAL2, SLC2A11, SLC47A1, UBE2L3, CFLAR, MTUS2, WWC3, GSPT1, BCL11A, FOXRED2, TM2D2, ANKS1A, KRTAP3-1, MAP10,
PDP1, BNC1, RPA3, PDLIM3, DIP2C, GABBR1, P2RY14, CELF6, ZNF778, DGKI, CHSY3, IMMP1L, NES, GAK, SYNE3, TG, PCDHGA5, NAPB, OR11G2, MUC15, XPNPEP1, GIMAP6, CYBB, LRPPRC, ZNF541,
TLN2, SYNE1, ASCC3, ADAMTS15, ILKAP, CFAP65, NF1, ZFHX3, GIT1, GBP6, SLC7A14, SYNJ1, PGBD4, OR4K1, TTC33, DDX23, TSPEAR, COQ8A, PEBP4, TSPOAP1, ASTN2, RHBDF2, TSHR, FMN1, CTAGE1,
OR2J1, KRI1, ZWINT, TCF20, EXOC3, OR2W1, FKBP3, GRIA1, ABCC2, KTN1, UFC1, ALMS1, ATP8A2, ADARB2, SEC24C, SEMA4A, RRP15, NUAK1, ARHGAP33, TPCN1, MRPS2, LRRC66, ITGA9, ADAM7, PCDHGA7,
PCDHB4, MC3R, AFF1, ISOC1, VAV1, TEX15, COL14A1, HPX, TRHDE, ADGRG4, GIMAP7, CDIPT, ADGRF2P, HRNR, RPS6KB2, ARHGAP18, GUCY2D, LYRM1, NCAPD2, TBXT, SSTR4, RASGRP4, VPS41, FER1L6, HS3ST1,
ZNF320, METAP2, OR1L6, FMO1, ZNF449, ARIH1, LTBP4, ZFP3, VWA5B2, FAT1, BCAP29, RNF220, DAAM1, TINAG, OR6K6, TTC1, ADGRE4P, OBSCN, ZNF608, DNAH10, PACSIN1, PFKM, OR5B21, NEB, TFAP2D,
MCF2, GPLD1, CHD6, WDFY4, GPR31, NFIA, OR4C6, UQCRFS1, RTN1, TMPRSS11D, AOC3, ATF6B, BCL6B, BTRC, ATXN7L2, CDKN2A, COL4A1, ADAM23, JAG1, POU2F1, ITSN1, STATH, GNAS, NTM, NUP88,
EDEM3, ANKIB1, DRG2, FAM114A2, STARD13, EN1, APEX2, RBMX, DNAH12, MAB21L3, ID2, AP5Z1, MYH8, TSPAN10, MGAM, CNGA1, LGSN, MYBPC3, RPRD1B, PTPN7, GXYLT1, FAM181A, BRINP3, GCN1, ELP2,
COL12A1, SRBD1, SLC25A21, TRIP4, CEP250, UGT2B15, WNT16, GP1BA, ZNF585B, LHX3, HAVCR1, SIX2, SMC5, ABCA13, CXCR5, FGG, TMEM239, KIAA1755, ADAMTS8, WT1, BDKRB2, STRN, CDKAL1, VWF, AGT,
ODAD2, YTHDC1, EXOC5, ZNF665, NLGN1, KCNK10, TRPC6, OR2V1, ZNF639, ZNF223, CCDC74B, REEP1, ANKAR, LRIG1, GBA2, TMEM121B, LONP1, FAM161B, CROT, AKAP9, RIPK2, SUZ12, HLA-A, MED13L, NDUFV3,
ACY3, ANKHD1-EIF4EBP3, EBNA1BP2, ANK1, PHF11, ZNF536, NCLN, SYT1, UQCRC2, CIT, OR1A2, SAMD9, LINGO2, GUF1, OR5M3, STON1, TERT, HAVCR2, CDH23, ZPR1, TOGARAM2, ALKBH3, FUT2, PRRC2B, VPS13A,
PAPPA2, SGK1, DSG1, FLII, FEZ2, TM9SF1, ZNF354C, LYPD2, PTPDC1, SLC18A3, SLCO1B1, SLIT3, TRIM32, NTN4, EGLN3, NUDC, RNF123, COL4A2, ZSCAN12, NPTXR, EMILIN2, CSDE1, TCN1, EXOC1, PDZRN4,
PTP4A3, PTPRN, ODAD3, TBCCD1, FOXP2, PTGFRN, ATF7IP2, THSD7A, MRPS35, GRIK4, CPNE7, MMS22L, PRPF40B, ZFYVE26, MOB3A, EFL1, MRPL36, CHN2, KRT78, MON1B, ABCA4, XPO1, AQR, HSPA8, IGFN1,
COL8A1, AVL9, TIAM1, KDM2B, GEN1, FREM3, AMPD1, SERAC1, ARHGAP26, OR5B12, CRX, EVC, HOXD1, RBM46, PLCXD3, DNAH17, CHRM3, INTS4, RBL2, ARHGAP42, MS4A14, CYTIP, COL11A2, RP1L1, DTNBP1,
CCDC175, FRMD6, EGLN2, MTOR, RACGAP1, EGFR, DESI2, PICALM, PLEKHA3, NID1, PIP5K1C, DROSHA, AGMO, CDYL2, CPN2, GOLGA3, CFAP58, ABHD6, ADGRG3, DTL, RNF39, DPYSL5, SLC60A2, OR51E1, OPHN1,
IGDCC4, GFOD2, EVPL, GATA4, WDR59, ZNF512B, NF2, KCNS2, CDKL5, LCP1, GAS2L3, GNRHR2, GH2, RABGAP1L, IRGC, ROR2, NHSL3, RIPK4, NCAM2, TUBA8, HGF, ZMYM2, RUNX1T1, TEP1, UTP6,
MUSK, MRPL2, RCBTB2, TDRD5, CYP26B1, BRD3, BAZ2B, CTSC, DIDO1, FRG2C, KRT2, CALCRL, OBSL1, FBXW10B, PKHD1, VPS4A, PRUNE2, SMOC1, PCDHGC5, BTBD17, SLC4A3, GRID2, C2CD3, KNDC1, AMBN,
ATP13A4, MAGEA11, CSMD1, UGT2B4, RNLS, SLC10A1, ITGAX, AMELY, ZNF311, RIPOR2, SP7, SLC35G5, NEUROD6, CACNA1A, XRCC2, DISC1, PCDHA4, ADD2, CASS4, NOD1, REM1, SUCLG2, CACNA1G, H2AC25, CHST3,
KRT8, FAN1, ZNF780A, LASP1, SHF, ZNF812P, PLA2G2F, LRRIQ1, ANKRD54, PLXNA4, AKT2, PARG, HJV, ADAM18, HAS3, SYCP2, SERPINB7, LAMA3, BUD23, ZNF777, OR1I1, KIR2DL3, USP54, ZNF467, MYCL,
EPHB1, MAN2A1, DNAH3, PXK, ZFPL1, SLC6A13, NMNAT3, ZFAT, ZBTB32, CUL4B, DEGS2, COL5A1, DLG2, FIBCD1, WDFY2, RTTN, PIGR, MLXIP, KIAA1958, GLG1, CUL9, LACTB, PCDHA5, ADAMTS1, COL19A1,
CHD9, SERPINC1, MBIP, FASTK, PPFIBP2, NUP214, SGPL1, GAS7, UBE2SP2, ERCC2, PTPRA, MAPK7, ADAMTS20, ZFP41, PNLIPRP3, COL27A1, INPP5J, ZNF804A, TENM4, CPA5, STAB2, LINC00544, CEP83, ST18, CSNK1A1L,
LARS2, LRIG3, NMT1, MATN1, CEP89, BTBD16, GSAP, SIGLEC5, NTRK3, FBXO32, KCNH3, IPMK, NKD2, CYP4F2, AEBP1, ITGAE, IZUMO1R, ATP2A1, PASD1, KLHL17, SULF1, CHD8, CREB3L3, RAB11FIP2, OR51A4,
SLIT1, GPR50, MPP2, AASS, MAGEA8, IL13, GORAB, CACNA1C, F8, OR14K1, KLHL14, SDAD1, UGT1A7, NLRP5, UPK1A, MME, RASAL1, SLCO1B7, ZFHX2, CHORDC1, PRPF8, NOL4, RPL13A, PRODH2, GRAMD1B,
FAM13C, FOLH1, CSHL1, RET, BCAS3, SETD3, SORCS3, APBB2, DCSTAMP, PCDHAC2, CPOX, EPHX3, TET2, HEATR5B, NCDN, SNAPC2, CIMIP4, QSER1, KCNN2, ADAM12, PPP1R15A, FBXO17, NPEPPS, PLCB4, OR4D6,
FAM167A, NLRP10, SLC4A8, RUNDC3A, SRCAP, DAB2IP, ZFYVE27, SPATC1, MYH6, IGDCC3, MUC3B, CYP11A1, SYT15, PSG4, COL17A1, ZBTB5, CSF2RB, CDYL, PPP6R2, AP2B1, PCDH1, OR4K14, SIGLEC12, PSG6, TCTN1,
GCKR, CDK9, CCDC88B, CNTNAP4, F2RL1, SLC2A14, TPM2, ACHE, TNN, CFAP46, VCAN, YIF1B, STARD8, PLOD2, ADD3, VPS37B, TBR1, ARRDC3, MTARC2, ZFP57, SCN2A, PCDHGA9, LTBP2, GUCY1A1, MARCHF6,
MLLT6, ZNF644, CDKL4, PLA2G4A, GNL1, KIAA0319L, KCNA1, STAT6, GPR35, MEIS1, TRIM28, ACVR1, SYK, AGFG2, PAQR3, TMEM130, ZNF234, RTL8C, DPP3, NALCN, ZFAND4, FAT2, TNS1, SORL1, OIT3,
FMO5, SERPINA11, NOX4, MTIF3, TCEAL5, PCDHB7, AUP1, PLEKHG1, MGA, POLQ, H2BC5, BST2, XPR1, NUDCD1, ZNF736, HAPLN1, MAP3K12, CDH2, ETNK2, ZNF732, HPS1, CMPK2, DACT1, LIG4, RIMS2,
HTR7, MAP1B, HEATR5A, PGK2, WDR72, SLC17A5, PKN1, SFRP2, ZNF490, CAST, C4A, TMEM67, NHERF1, CACNA1E, ANGPTL5, NEDD9, RAP1GAP, ZNF763, SF3B1, SAV1, ABHD12, KDR, SMCR8, NUP210, SIM2,
GABRA6, SLC16A14, IK, VEGFB, SLC28A3, PAK1IP1, ST8SIA4, GOLGA6L2, CCDC141, DNAH11, POTEC, RBP4, MGAT1, EFR3B, SLC3A1, DMD, MYH10, FBXO45, CLDN6, RAVER2, C7, SLC13A3, EVC2, GLS2, MKRN3,
TTN, FLRT2, IGSF3, MUL1, GXYLT2, CCDC88A, OR5D16, KRT17P1, CYP7B1, LRG1, DRC9, PSG8, CREB3L2, EPB42, SETD1B, SEC14L5, CAPN10, PTGER4, CLMN, RB1, STARD9, MFSD12, DIS3L2, CTSL3P, RRAS,
ZNF716, ZNF554, MGP, GPRASP1, LGR6, APOC3, COX8C, BCL10, KRT1, EPB41L1, CD1B, ZNF358, KRTAP29-1, THADA, CNR2, DIS3, ALOX12B, B4GALT6, CCT8L2, CYC1, WDR90, TMEM117, ACACA, MTMR11, SIN3A,
DOP1B, TMC2, OR2M5, HOXA6, POLR2A, NDP, TRDMT1, VARS2, DHX38, HECW2, RBBP8, FXYD3, ZNF630, KRTAP13-4, ITLN1, MATCAP2, HSF4, ALDOC, NRBP1, FTCD, UNC45B, NELL2, GALE, TCTN2, FRMPD1
